Gene list: PMC9355502-Table 4.xlsx-SR EX DOWN - Leading Edge-Leading Edge In Order
Species: Homo sapiens
Database: Enrichr library Rummagene signatures
Study: PMC9355502
Set type: gene sets mined from supplementary tables of open-access papers
Resource: https://rummagene.com/

Labelled down (28):
- ACSL6 (acyl-CoA synthetase long chain family member 6)
- ADAMTSL5 (ADAMTS like 5)
- AHDC1 (AT-hook DNA binding motif containing 1)
- ATAD3A (ATPase family AAA domain containing 3A)
- ATAD3B (ATPase family AAA domain containing 3B)
- ATAD3C (ATPase family AAA domain containing 3C)
- BCAR1 (BCAR1 scaffold protein, Cas family member)
- CCDC85C (coiled-coil domain containing 85C)
- CLUH (CLUH binding protein of NUMT mRNA)
- DOK7 (docking protein 7)
- HES1 (hes family bHLH transcription factor 1)
- HEXIM2 (HEXIM P-TEFb complex subunit 2)
- KCNJ11 (potassium inwardly rectifying channel subfamily J member 11)
- KLHL25 (kelch like family member 25)
- MIDN (midnolin)
- P2RY2 (purinergic receptor P2Y2)
- PLEKHH3 (pleckstrin homology, MyTH4 and FERM domain containing H3)
- PPP1R16A (protein phosphatase 1 regulatory subunit 16A)
- PPP1R3C (protein phosphatase 1 regulatory subunit 3C)
- PPP1R3F (protein phosphatase 1 regulatory subunit 3F)
- PROB1 (proline rich basic protein 1)
- PTP4A3 (protein tyrosine phosphatase 4A3)
- RRAD (RRAD, Ras related glycolysis inhibitor and calcium channel regulator)
- SBK1 (SH3 domain binding kinase 1)
- TFRC (transferrin receptor)
- WNK2 (WNK lysine deficient protein kinase 2)
- ZBTB7B (zinc finger and BTB domain containing 7B)
- ZNF865 (zinc finger protein 865)
